Organism: Danio rerio
Source: Gene Ontology annotations
Aspect: molecular function
Evidence codes: IBA biological aspect of ancestor; IEA electronic annotation; ISS sequence or structural similarity

Genes annotated directly (5):
- usf2 (upstream transcription factor 2, c-fos interacting): enables, IEA
- neurog1 (neurogenin 1): enables, ISS; IBA
- tcf21 (transcription factor 21): enables, ISS
- usf1 (upstream transcription factor 1): enables, IEA
- myod1 (myogenic differentiation 1): enables, ISS

Genes annotated directly: enables, IBA (12):
- neurod6b (neuronal differentiation 6b)
- atoh7 (atonal bHLH transcription factor 7)
- clocka (clock circadian regulator a)
- neurod4 (neuronal differentiation 4)
- atoh1c (atonal bHLH transcription factor 1c)
- neurod2 (neuronal differentiation 2)
- neurod1 (neuronal differentiation 1)
- atoh1a (atonal bHLH transcription factor 1a)
- bhlhe22 (basic helix-loop-helix family, member e22)
- olig1 (oligodendrocyte transcription factor 1)
- atoh8 (atonal bHLH transcription factor 8)
- neurod6a (neuronal differentiation 6a)

GO term: E-box binding
Binding to an E-box, a DNA motif with the consensus sequence CANNTG that is found in the promoters of a wide array of genes expressed in neurons, muscle and other tissues.
Identifier: GO:0070888
Synonyms: E-box promoter binding
Parent terms: is a RNA polymerase II cis-regulatory region sequence-specific DNA binding
